PMC12486367-Supplementary_Data2.pdf-353-EPAS1_EPAS1
Homo sapiens, Harmonizome dataset Rummagene Transcription Factor Associations 2026

Study: PMC12486367
Set type: transcription factor
Association: gene-transcription factor associations from automated text-mining of biomedical literature
Measurement: association by text-mining

Genes (58):
- ABHD14A (abhydrolase domain containing 14A)
- ADGRD1 (adhesion G protein-coupled receptor D1)
- AGER (advanced glycosylation end-product specific receptor)
- ANKRD29 (ankyrin repeat domain 29)
- AQP4 (aquaporin 4)
- ARX (aristaless related homeobox)
- ATP6V1H (ATPase H+ transporting V1 subunit H)
- CA4 (carbonic anhydrase 4)
- CACNA2D3 (calcium voltage-gated channel auxiliary subunit alpha2delta 3)
- CALCRL (calcitonin receptor like receptor)
- CAVIN2 (caveolae associated protein 2)
- CD36 (CD36 molecule (CD36 blood group))
- CHPT1 (choline phosphotransferase 1)
- CNIH4 (cornichon family member 4)
- COPS4 (COP9 signalosome subunit 4)
- CRTAC1 (cartilage acidic protein 1)
- CXCL2 (C-X-C motif chemokine ligand 2)
- DLC1 (DLC1 Rho GTPase activating protein)
- EIF1 (eukaryotic translation initiation factor 1)
- FHL5 (four and a half LIM domains 5)
- FIBIN (fin bud initiation factor homolog)
- FMO2 (flavin containing dimethylaniline monoxygenase 2)
- GEM (GTP binding protein overexpressed in skeletal muscle)
- GNPDA2 (glucosamine-6-phosphate deaminase 2)
- HOPX (HOP homeobox)
- HSD17B11 (hydroxysteroid 17-beta dehydrogenase 11)
- INMT (indolethylamine N-methyltransferase)
- JADE1 (jade family PHD finger 1)
- LAMP3 (lysosome associated membrane protein 3)
- LIPA (lipase A, lysosomal acid type)
- LRP4 (LDL receptor related protein 4)
- LRRC36 (leucine rich repeat containing 36)
- LRRK2 (leucine rich repeat kinase 2)
- MACROD2 (mono-ADP ribosylhydrolase 2)
- MARCO (macrophage receptor with collagenous structure)
- MMP28 (matrix metallopeptidase 28)
- MRC1 (mannose receptor C-type 1)
- MTRR (5-methyltetrahydrofolate-homocysteine methyltransferase reductase)
- NETO2 (neuropilin and tolloid like 2)
- NOTO (notochord homeobox)
- PAPSS2 (3'-phosphoadenosine 5'-phosphosulfate synthase 2)
- PIGA (phosphatidylinositol glycan anchor biosynthesis class A)
- PRSS12 (serine protease 12)
- RHOBTB2 (Rho related BTB domain containing 2)
- RXRG (retinoid X receptor gamma)
- SELENOK (selenoprotein K)
- SERPING1 (serpin family G member 1)
- SLC30A9 (solute carrier family 30 member 9)
- SNX25 (sorting nexin 25)
- ST7 (suppression of tumorigenicity 7)
- STEAP4 (STEAP4 metalloreductase)
- TMEM181 (transmembrane protein 181)
- TPRG1L (tumor protein p63 regulated 1 like)
- UBE2K (ubiquitin conjugating enzyme E2 K)
- VEGFD (vascular endothelial growth factor D)
- VIPR1 (vasoactive intestinal peptide receptor 1)
- YIPF6 (Yip1 domain family member 6)
- ZNF322 (zinc finger protein 322)
